gamma-aminobutyric acid transport
Xenopus laevis, Gene Ontology annotations

The directed movement of gamma-aminobutyric acid (GABA, 4-aminobutyrate), an amino acid which acts as a neurotransmitter in some organisms, into, out of or within a cell, or between cells, by means of some agent such as a transporter or pore.

Identifier: GO:0015812
Synonyms: 4-aminobutanoate transport; 4-aminobutyrate transport; GABA transport
Parent terms: is a amino acid transport; is a carboxylic acid transport; is a nitrogen compound transport
Child terms with annotated genes: gamma-aminobutyric acid import (1)
Aspect: biological process
Evidence codes: ISS sequence or structural similarity

Genes annotated directly (1):
- slc32a1.S (solute carrier family 32 member 1 S homeolog): acts upstream of or within, ISS
